Salmonella phage SPN1S: curated Gene Ontology annotations
Source: UniProt-GOA
Evidence codes: IDA direct assay

hydrolase activity (molecular function, GO:0016787)
- SPN1S_0028 (Glycoside hydrolase family 19 catalytic domain-containing protein): enables, IDA PMID:22289622
